Polistes dorsalis: curated Gene Ontology annotations
Source: UniProt-GOA
Evidence codes: EXP inferred from experiment

extracellular region (cellular component, GO:0005576)
- P0DRA6 (Mastoparan PDD-B): located in, EXP PMID:18375018
- P0DRA5 (Mastoparan PDD-A): located in, EXP PMID:18375018
